Set: decarboxylase
Species: Homo sapiens
Database: Harmonizome dataset GeneRIF Biological Term Annotations
Set type: biological term
Association: gene-biological term associations from literature-supported statements describing functions of genes
Measurement: association by literature curation

Genes (52):
ACACA, AGMAT, AGT, ALKBH4, AMD1, APP, ARG1, AZIN1, BCL2, CDKAL1, CNBP, CPOX, DBT, DDC, EGFR, EIF4E, ERBB2, ESR1, GABRA1, GAD1, GAD2, GCLC, GFER, GLDC, GLS,
HDC, HLA-DQB1, HLA-DRB1, HMBS, HOXA9, INS, KLF4, MLYCD, MMP2, MTAP, NQO1, OAZ1, OAZ2, ODC1, PARK7, PRKAB1, PTPN22, PTPRN, SLC30A8, SNCA, STIM1, STIM2, TCF7L2, TH, TRPC1,
UROD, UXS1
